Organism: Mus musculus
Source: MSigDB 2026.2.Mm, GO biological process

Members (264):
Ces1d, Pex13, Acot7, Csad, Bcat1, Pycr2, Hibch, Acsf3, Bckdha, Abhd3, Gpt2, Hnf4a, Aldh1l2, Etfdh, Gstz1, Akt2, Cyp4a10, Gnpda1, Hsd17b4, Eci1, Sult2a8, Abat, Nagk, Acad10, Acox1,
Ass1, Pex2, Hgd, Cpt1a, Nos2, Ces1h, Tdh, Sord, Dpep2, Hadhb, Cyp26b1, Acot8, Hadha, Oaz1, Tysnd1, Sdsl, Acsl5, Akt1, Acads, Xylb, Padi3, Ech1, Ido1, Oat, Adss2,
Aldh7a1, Acadl, Ftcd, Cyp4a12b, Acot4, Tigar, Gldc, Asrgl1, Akr1a1, Ilvbl, Fabp1, Acoxl, Kyat3, Acadvl, Cyp4a31, Slc16a1, Glul, Hmgcl, Il4i1, Etfa, Cyp4f18, Abcb11, Crot, Ppm1k, Afmid,
Pycr1, Hal, Pon3, Pccb, Lipe, Agxt, Gls2, Ldhc, Adtrp, Blmh, Etfbkmt, Acadsb, Bckdk, Aadat, Glud1, Cyp4f15, Obp2a, Mfsd2a, Pex5, Tat, Acacb, Lpin3, Cyp2w1, Ido2, Abcd1,
Ces1g, Aasdhppt, Acaa2, Eci3, Irs2, Actn3, Slc16a3, Atp2b4, Amdhd2, Mlycd, Slc25a44, Gad1, Cyp4a32, Acox2, Amdhd1, Bcat2, Ces1b, Ces1e, Slc27a4, Lpin2, Dld, Fah, Phyh, Plin3, Gpt,
Acad8, Dhtkd1, Agmat, Gls, Cbs, Hao1, Irs1, Bckdhb, Trp53, Ldhal6b, Acaa1a, Hsd17b10, Gnmt, Arg1, Eci2, Aldh6a1, Uroc1, Got1, Lonp2, Twist1, Scp2, Otc, Got2, Dlst, Scly,
Ces1a, Decr2, Acat1, Acadm, Npl, Rimklb, Cdo1, Pon2, Gnpda2, Hacl1, Aldh5a1, Ldhb, Gcsh, Pycr3, Ddah1, Acad12, Cyp4f14, Sesn2, Lep, Nos1, Hmgcll1, Ldhd, Sds, Hoga1, Ppat,
Dcxr, Mthfsl, Shmt1, Bdh2, Pah, Mat1a, Cyp4a12a, Cryl1, Cyp26a1, Gcdh, Amt, Hibadh, Decr1, Rimkla, Plin5, Qprt, Kmo, Cyp4a14, Aldh1l1, Pipox, Kyat1, Ppara, Crat, Acaa1b, Cpt2,
Ehhadh, Ces1c, Abcd2, Faah, Aig1, Dlat, Dpep1, Abcd4, Hpd, Hdc, Abcd3, Gcat, Prodh2, Slc27a2, Cyp4a30b, Pex7, Prodh, Cyp4a29, Lpin1, Pon1, Cyp4f40, Crym, Mccc2, Shmt2, Ddo,
Acsbg2, Cnr1, Slc25a12, Aldh18a1, Echdc2, Auh, Pcx, Echdc1, Ces1f, Echs1, Agxt2, Ldha, Tdo2, Mccc1, Nos3, Haao, Abhd2, Ppard, Cyp26c1, Kynu, Slc25a17, Htt, Aass, Hadh, Mtor,
Dao, Acox3, Adipoq, Aldh4a1, Mtln, Cpt1b, Renbp, Ivd, Dbt, Mtrr, Etfb, Acad11, Acmsd, Acad9

Gene set: GOBP_CARBOXYLIC_ACID_CATABOLIC_PROCESS
carboxylic acid catabolic process
Exact source: GO:0046395
